Cockayne syndrome type 1
Homo sapiens, GenCC gene-disease validity submissions

Identifier: MONDO:0019569

Genes (3):
- ERCC6 (ERCC excision repair 6, chromatin remodeling factor): supportive (autosomal recessive, Orphanet) PMID:20301516
- ERCC8 (ERCC excision repair 8, CSA ubiquitin ligase complex subunit): definitive (autosomal recessive, ClinGen) PMID:8876179 PMID:12509261; strong (autosomal recessive, Genomics England PanelApp); strong (autosomal recessive, Labcorp Genetics (formerly Invitae)) PMID:609412 PMID:7664335; definitive (autosomal recessive, Laboratory for Molecular Medicine); 4 more
- ERCC4 (ERCC excision repair 4, endonuclease catalytic subunit): supportive (autosomal recessive, Orphanet) PMID:23623389
